Organism: Homo sapiens
Source: Harmonizome dataset Reactome Pathways 2024
Set type: pathway
Association: protein-pathway associations from curated pathways
Measurement: association by literature curation

Genes (16):
GP6, GP5, GP9, ADAMTS13, GP1BA, ITGA2, FCER1G, VWF, ITGB1, LYN, ITGA10, FYN, COL1A1, GP1BB, COL1A2, ITGA1

Gene list: Platelet Adhesion to exposed collagen
Link: https://reactome.org/PathwayBrowser/#/R-HSA-75892
